Organism: Homo sapiens
Source: TFLink, small- and large-scale evidence (part 2 of 4)

Targets, continued:
ZNF638, HAPLN4, MAP3K7CL, PRSS36, LPXN, SLC25A52, CLVS2, PLIN3, LCORL, DRG1, TVP23C, ACKR3, ZNF485, SIN3A, KCNB2, ANKRD24, DPY19L3, TAF13, BAZ2A, RAB6B, ZHX1, TMEM59L, PPP3CB, MIIP, SACK1B,
RAB39A, SKP2, CYB5D1, ZDHHC3, DDT, LY6K, FGD6, R3HCC1, NUP62, ATP5MG, ACTR3C, DHRS4L2, APP, DDIT4L, TBC1D4, RFPL3S, ACVR1C, ARRB2, BCL2L10, HOGA1, PIGY, USF3, RAB4A, DDX54, CELSR1,
E2F3, RAB11FIP2, SLC13A4, USP34, DCAF5, GBX1, CCDC159, KSR1, ATP1B1, CDC23, TRIM29, PRPF39, CTSZ, RBM18, RANBP6, TANK, PCM1, CPNE1, PTCHD1, KIF15, PRKG2, UBE4A, MRPL14, SNX1, FBXL15,
ZNF740, BCL11B, HDAC10, SDHB, KCTD6, ARVCF, APC, CYP2W1, FHAD1, KIAA1671, VEGFB, FAM43A, CAMTA2, NRBP1, EIF4A2, ZNF654, WDR74, TAOK3, EPS8, ZNHIT2, GMIP, CHM, SIDT1, LCE3A, SNRPG,
CEP70, TPPP3, ATG101, SH2D6, MEOX2, MYH9, SARS1, ASH1L, EHMT1, ZBTB24, GBP5, RNF185, CA3, CMTM2, RPH3AL, BRD4, SFTPB, XPO5, SLC7A8, ZNF454, DOCK11, COX10, ADAM18, ZNF251, SIVA1,
POM121, SHMT2, TENM2, TRMT13, MKRN2, MDN1, ACVR1B, OTUD4, ZNF763, TM9SF1, SYT6, NOG, UBQLN1, WDR70, ARFRP1, VMP1, SCD, SS18L1, SP7, IGF2R, UBALD2, CUL2, FBXL2, ADAMTS13, CDR2,
ZBTB1, ZNF135, NDUFAF8, RGP1, RHOF, PKN2, CNTROB, GBF1, PLIN1, FHIP2B, HIRA, TERT, STXBP6, TEX28, FNBP1, ACTL6A, KLHDC1, CLEC20A, VGF, SLC2A5, PSMC3IP, ACBD6, STAT3, ARHGAP21, NPC1L1,
POLR1B, ZNF79, B3GAT2, SHISA3, SLC25A28, AFF1, PCDHA6, KIF26A, TMED10, CYP11B1, IPO7, TOMM20L, FSTL4, PMPCB, ASF1A, EXOC5, CITED4, LRRC8C, SMIM1, HLX, EML1, SNX17, SNAPIN, PAN3, MORN2,
WIPF3, KRABD1, VASP, PI16, NR2C2, ADARB2, ABCG8, SPARC, TUBB, LIME1, PRDM4, ZFX, ACAD10, IL13, HSD3B7, NUDT15, VPS13B, CCNC, KLF15, SAV1, SAPCD1, TSPAN19, ARRDC4, SMIM13, DST,
ORC3, SMCO4, CASKIN1, GPRC5A, SLC35E4, NIPA1, SIGIRR, PSMA7, GCGR, NMRK1, KHSRP, SENP8, NAT16, PRSS45P, RHOT1, VTI1B, MACO1, ALKBH5, FBXW8, FRY, SERF2, JSRP1, RAD1, METTL6, DORIP1,
DOLK, SENP1, DNAJC22, HECW2, XPOT, SNRPB2, G2E3, CCDC157, UGGT1, MPHOSPH8, SIRT5, MCM9, COG8, KCNC1, CAMSAP2, CCSAP, GPX3, MRPL34, ATP7B, NDEL1, PDCL3, BAP18, COA4, GTPBP2, PIAS2,
SART3, C18orf21, PLPP5, LYL1, NEUROG1, TSPYL5, BRAT1, STK32B, FAM124B, OTP, MICOS13, TNFSF9, LSM5, CHEK1, PSMC2, BMERB1, TRIM66, AKIP1, ABCC9, GTPBP3, FASTKD3, LRFN2, ATXN1, ATG4D, MAP2K4,
LTBP4, NDUFS3, PNN, MED21, ATRNL1, CHMP2A, TYK2, ADGRG1, XRCC2, APOH, ARF5, SUPT6H, FKBP11, PIN1, PHLDB2, HSD17B3, ZNF71, HECTD2, BOC, TP53INP1, KIF2C, PGGHG, PHF12, ADARB1, KIRREL3,
SUB1, HOMER2, TP53TG5, GRIP2, PIGV, TEX35, SRSF4, PFAS, PSMD9, HABP4, SLC36A1, SPSB3, SYT1, TPRG1, POFUT3, TNFRSF6B, ZNF625-ZNF20, RLN3, SHROOM1, NLRP14, INTS10, AK3, HCST, OSM, TAF1B,
ZNF799, PRSS50, MKLN1, YY1, ERBB2, COMMD6, PIP4K2B, LSM11, H3C1, ENPP4, MAMDC4, PDCD4, CKAP5, NETO1, SPINT2, SPC24, CLIP2, EOLA1, NCOA1, NUSAP1, TJP3, RPL3L, DYNC2LI1, TRAPPC12, PHKB,
RNF2, ATP5ME, APEH, TRAPPC13, ZNF704, TMEM232, TSACC, BAHD1, OXCT2, YAF2, HPN, RPS10-NUDT3, SLC41A1, FPGS, RFC4, ZNF26, SPRTN, RAD51C, MEIS3, MEA1, AGFG1, TFCP2, RRAD, MBNL1, CXXC1,
ABCA1, KLK10, TSHR, ST6GAL2, FAM181A, TC2N, NRDE2, ERC2, SGO1, CCDC68, UHRF2, RSPO2, RNF187, SUMO4, KLHL21, CR2, MYCBPAP, LRRC58, ERMAP, THBS1, HSPBP1, ZNF16, TSC22D4, RBM22, ST6GALNAC6,
C1orf74, LEMD1, NECTIN4, SEZ6L2, CENPBD1P, SLC16A6, IKBKB, INA, SLC41A3, IDS, ANKRD65, GRB10, DNMT3B, MBD5, HACE1, SH3PXD2A, SP8, POM121L12, SEMA4G, PHLPP1, CPNE2, ATP10D, FAM193B, LANCL2, NCBP1,
HPCA, PCNX3, RNASEH2A, CYP2U1, SCN3B, STAP2, CDK11B, XKR7, SYNCRIP, PXDNL, NOPCHAP1, ENPP5, LYN, ANKUB1, VPS11, PHACTR1, STK32C, AAR2, UCK1, ZNF214, C2CD2L, RNF19A, PLCG2, PGF, KIF18B,
TLE1, ITGB1, DNA2, CPEB4, SPMAP2, TSGA10, PLGRKT, SBNO1, RBM11, AP1S2, TMEM51, NUDT1, KANSL2, CLIP3, MAPK15, BUB1, SALL1, ARMC5, N4BP2L2, SEMA3C, CTNND2, VAX2, CDK5R1, DISC1, TRIM69,
ZNF320, PTPRCAP, RFNG, TBC1D15, SHISA9, ANO3, FAM185A, CTDSP1, SLC39A14, FLI1, SDHA, C3orf52, LOC645967, SMIM24, BARHL1, SPINDOC, ZC3HAV1L, AARS1, SIK3, MRPS15, NFIC, KLK6, ACO1, PRRC2C, SLC5A3,
UBA2, SLC34A2, FAM3B, TAFA3, B4GAT1, PAG1, GTF2H4, RNF135, ZNF227, PRKD2, TRIM17, PI4K2A, HK1, RBM48, TMEM223, ZNF184, TSR1, POLRMT, ABHD14A-ACY1, CHIT1, PLD2, OXA1L, ITGAX, NDFIP2, VGLL3,
PPARD, NFKBID, C10orf105, USP19, RELL1, PTP4A3, LCN6, PPP5D1P, NCKIPSD, NPTXR, SLC1A1, PMEL, GRID1, UBIAD1, IRGM, NCDN, LYSMD4, NR5A2, VANGL2, SULT2B1, PPFIA4, MMP11, ADAM15, WNT6, MTRF1L,
SLC22A31, DHRS3, PLPP2, IGSF9B, RAET1G, SRP54, KIF7, ANKK1, ABHD13, GORAB, SLC43A3, SSH2, QKI, TFF3, MYLIP, RETREG1, GRIPAP1, C3, CDCA7, EXOC3, ALDH1A1, TESC, ELN, THAP10, CHD5,
CLDN1, HDHD3, PPA2, ENDOV, DDN, SNTB2, ACOX1, TOP6BL, CD5, HLA-DMA, CUEDC1, DIAPH3, CRIM1, SEC23B, DMAC2L, GRIN2B, PEX5, MFSD2A, SUV39H1, PRDM10, MALT1, ALOX15, BDKRB2, ACTR6, SLC9A8,
LRTOMT, KIAA0232, TLX1, CLDN14, CA11, PSMD5, STPG3, PTCH2, CTSL, TYW3, NUDT4B, SEMA4B, ESPN, TRAPPC3, CAP1, ABHD10, ZNF568, STT3B, DMD, HP1BP3, TIGD7, CKS2, CYLD, C6orf132, EFCAB10,
KCNA1, FKBP5, FSD1L, SORL1, STN1, OBP2A, FAM117A, TAOK2, RBM7, PDGFA, SLC2A1, MPLKIP, THADA, RHBG, RHOT2, CRHR1, DENND11, VAV2, STXBP5, VAPA, TSNAX-DISC1, SLC7A5, ANKRD30A, NDUFS4, MAB21L2,
MAP1LC3B, PRKRIP1, PTTG1IP, IDH1, BOD1, SPEG, KLHL32, RCAN1, ICE2, REXO1, TBC1D9, SLC46A1, DUT, ERCC2, ACTR3, OAT, FADS1, POLR1F, SHC1, NDUFC1, GNB2, HNRNPK, DLG5, CAMTA1, EIF3J,
GHITM, BROX, LARGE2, CNTLN, SOX7, GPR137B, SLC8A2, CD300A, ZBTB40, RGS6, RAB40AL, ZMYND19, TEX30, GREM2, USP33, RASGRF2, KLHDC2, AP3S2, NCALD, CDKN2B, ST8SIA1, ARIH2, BCAR1, CYBC1, PRRT1,
IGFBP4, EYA1, CBFB, UTS2R, FMN1, POM121L2, SLC16A11, TRAPPC14, USP53, FGFR2, MAN1A1, HOXC10, XKR8, CAPN5, RABGEF1, CPZ, RPL11, CHKA, PARP11, ACO2, PILRB, EIF4E1B, PPARGC1B, CIROZ, TMEM268,
SERTAD2, PLEKHO2, THSD1, PRXL2C, ATMIN, SUGP1, DNASE1, GSS, PYGL, LRRC8D, PPP4R3B, CCM2, DIPK2A, ZNF543, SLC2A14, FTSJ1, DLL1, MAST2, ACBD3, DAPK2, BCAR3, CNIH1, CADPS2, RAB18, TIMM44,
RYK, CENPP, ZNHIT1, RTF1, SS18L2, SLC31A2, TMEM165, CST7, SWAP70, ZFP28, ACSL3, XYLB, TMEM25, PKN1, TIMM9, FBXL3, DCAF7, CMKLR2, DIS3, ESPNL, RILP, ASB3, ZCCHC9, COL21A1, PKHD1L1,
GTPBP10, PINLYP, ETFA, FXN, URB2, STK33, MRPL33, VAC14, CACNB2, CYGB, BTNL9, RAP2A, PRRT2, ZNF469, DHX40, RAB2B, NAA38, LHCGR, SFSWAP, IRF5, APOBEC3A, TESPA1, AXDND1, CPED1, RCOR2,
STAMBPL1, SPO11, SSC5D, RUVBL1, FANCA, RDX, RCN3, MRPL16, GFM2, NFKB1, ST8SIA6, FBXW11, SYCP2L, PKMYT1, LMAN1, SIX2, LRFN3, ABHD17A, MTFR2, RAD17, INIP, TMOD3, BMP8B, TDRD9, NPFFR1,
ATP9A, CLIP4, EPHX1, JPH4, FBXL20, ANKFN1, ZPR1, NAIF1, CCDC34, MTMR14, ITGA1, PCYT1A, DYNLT4, PCMTD2, DNAJC5, GRM2, PPIA, MRPL55, KCNAB3, PHIP, GATM, ARHGEF40, ELOVL1, DTX3, TMEM210,
FHL2, CELA3B, FARP1, MYH14, HERC3, ATN1, SRGAP2B, PKP3, RNF103, TRIML2, AHNAK, ELF1, ETNK2, TRPC1, DNAJC14, IGFL4, SUMO1, ALDH1B1, ARHGAP36, MTSS1, CSNK1D, BMP3, WDR54, MAGEF1, SLC7A10,
CSMD2, VKORC1, BMP6, RAPGEF5, CYSRT1, GBX2, PHYKPL, CCDC24, RPS4X, MPC1, DRAM1, PPM1D, BIRC3, TMPRSS12, KCNJ5, GRIK5, PROKR2, IL15, IRAK2, SEC22A, CHST1, GDF10, LINC02693, OSBPL6, LTB4R,
HAUS6, PSRC1, ZNF90, RAB33B, KLHL7, SNRPF, ZBTB22, OTUD6B, DMRTA2, GSX1, CTTN, CREB3, MORC1, STEAP3, MRPS35, BAIAP3, NOB1, RYR1, RMI1, SLC9A1, PSD3, PWWP3A, GMNN, SYT17, RNASEH2C,
ADRB1, EVI5, MYL6B, GNGT2, SAMD14, RTL10, RPLP2, ECH1, ABCB10, CCDC18, SEC23A, GOLGA4, PDX1, CEBPG, TBCD, PCBP2, EPB41L5, ISLR2, CHD1, VPS13D, NUBP2, SLC30A8, WASL, TBC1D10C, CENPE,
IGFBP1, CHCHD4, SCAI, KTN1, LOXL3, CHTF8, AGAP5, ZMYM4, OTUB1, NOC4L, CCDC71, PLXNB2, TBX4, CHML, FOSL1, TNFSF13, TMSB15A, MIB1, TP53AIP1, LRRC63, VDAC3, HOXB9, DRC10, CABLES1, NHLH1,
CHST8, SYTL2, INSYN1, RTN2, COL16A1, CD59, RAB20, CENPT, CCT3, TRAF1, FBXL16, DPF2, EEIG1, PIWIL4, TAF6, IL2RB, HSPB9, BCL6, NRGN, DENND3, ZNF554, PREPL, PLEKHH3, SAXO5, CMYA5,
LAMB3, SYNE4, LY6H, GNAS, SUPT4H1, ANGPTL4, MRPL2, ANGPTL6, HIVEP3, UBA6, SLC25A48, DRC9, SCAMP5, GAPDH, DVL2, ALG5, COX17, FNBP1L, FAM169A, ZNF217, C11orf24, AP2A1, MAST4, NINL, ARV1,
NCAPH2, RPS6KA4, NBN, ROR1, POLE3, KCNQ2, IDH3A, RABGAP1, MINDY2, ARMC9, FSTL1, UBR4, SKOR2, CDKL1, POP4, DYNC1LI1, NUFIP2, ZDHHC22, WDFY1, KXD1, CNOT6, EFNA1, SNTG1, SLC4A11, DNAJC27,
WIPI1, CAMK2N2, FLII, AMD1, TMEM222, TBC1D5, IFI27, FBXO36, RETREG2, DEPDC7, SEC11C, SRRM2, ZFYVE16, MEGF10, WASHC3, UBTD2, PARP6, STX11, ITGA6, RHBDD2, PCDHB10, DLX4, PDPR, NSUN4, LRRC41,
SH3D19, LMO4, CDH2, PLIN2, IRAG1, KMT2B, CLEC16A, ADPRM, GOPC, ZNF77, DNAJB14, PTPRA, SLC30A7, EEF1AKMT4-ECE2, TNFAIP8, SRL, ACTR1A, PTK2, TECPR1, PMPCA, EIF4ENIF1, PRKCB, LHFPL3, RPGRIP1L, GPLD1,
KIFC1, ARHGEF7, ISG20, IMPG1, ACAD8, COL19A1, VPS54, STYK1, GLB1L2, SNX19, DARS1, SMIM5, SETDB1, ANTXRL, TLL1, ZNF232, ZBTB48, ZNF488, PGCKA1, PRDX3, PAQR5, NDUFS7, SEMA6C, AMT, LPAR6,
PPP3CA, CCER2, DISP3, PPP2R5D, CTDSP2, SIN3B, C6orf62, PIK3R4, ZIC2, ERICH3, TKTL2, PLAA, TMEM45A, PFN2, SLC1A2, BHLHE41, C12orf76, TRIM11, GPER1, ADAMTS2, ADAMTS9, RSPH6A, TOR1A, NRBF2, CHDH,
PHB1, FOXP4, ARCN1, TEX56P, APCDD1, MBTD1, DENND4B, GPHN, FBXO31, KCTD1, RAB35, AP4B1, GRK6, TRIM46, PEAR1, COIL, HCN3, POLH, MAP2K1, ZNF510, EDEM2, LDAF1, APEX1, NXNL1, HLTF,
RNASEH2B, GUCA2A, SMARCD3, RNF223, INHBA, ARAF, DNAH10, ADRA2B, KAT6A, ZNF619, PHF14, ZNF768, CUL5, ROPN1L, PCCB, CAMKMT, ISCA2, TMEM39A, CDC50A, MYPN, ZC3H10, ITPKC, TMEM44, BICD1, PSAP,
LRP5, GPR63, DYRK1B, WDR33, ADCY1, CYB5R2, MARK1, IFITM3, ATP4A, PRMT9, ERICH6, KPNA3, CAPG, CUL4A, BRME1, C19orf67, MYRF, SBDS, SNX29, KIAA0825, NPPB, BAG3, KRT23, B3GAT1, ZNF646,
SLC16A9, PLK1, UTF1, MEIS2, CFAP58, ARPC1B, SNCA, BZW2, MUC4, FBXO44, SPOPL, DROSHA, RIOX2, MAP4K3, UEVLD, PPL, TTLL7, CD81, DYRK4, TBX21, ADAT3, UFSP2, EEF1A1, ANXA2R, TNFSF13B,
GID4, MYL7, MAN1B1, AFTPH, NAV3, KYAT3, PEX19, HIGD2B, IKBKG, EDN3, UBA1, SESN2, KRTAP4-3, PPP2R3A, ALDH5A1, SCGB2B2, IMMP2L, PLEKHM2, ARL11, TPCN1, RFX3, URI1, TMC7, OGT, CPEB3,
FBXO9, DESI1, KCNN1, PHC2, PPID, PGD, POLR2F, TRIM9, MDH1B, PHF10, SMIM38, TRIM33, YWHAB, LZTS1, KHDC4, SULT4A1, POU2AF1, ZZEF1, MORC3, HS3ST5, GCK, IL12RB1, RALGAPA2, JAG2, TMEM126A,
TFEB, CHRNA3, KBTBD3, C1orf50, ARRB1, ZNF664, METTL4, KLF17, CYP26A1, PABPC1, MAN2A1, CTSD, PDE4DIP, ZNF709, SUGP2, ECT2, KATNB1, CHLSN, SLC25A13, FOXF1, LAYN, SLC3A2, SLBP, FAM25G, MC5R,
ZNF318, MOSMO, COMMD10, AFG2A, ARL2, ZFP91, TNNT3, DRD2, MANF, VLDLR, ATP8A2, ANKRD44, KRTDAP, ATG14, LRRC72, ZNF280D, GINM1, GALNT14, SH3BP2, COPG1, KLHL31, HSD11B2, FYCO1, MMP15, AKIRIN2,
MTHFD2L, PTGS1, EMP2, RAB1A, NUCKS1, CAV3, GNB5, NHSL1, ZNF440, IER3IP1, GNL2, LEFTY1, AAMP, ARL6IP6, TNNI3K, MAP3K8, TXNDC11, MID1IP1, TMEM213, ANKRD50, SBF1, NOXO1, RAB3GAP1, ATXN2L, ATP13A1,
ALS2, ESRRB, GCLM, TMEM198, CISD1, NIN, NICOL1, DHRS4, HSPB1, ZBBX, MED4, ADNP, KATNBL1, FAM184A, GATAD2B, TIGAR, CFAP410, UNC5B, TYW5, FBXL22, GPHRA, SLC38A1, PPFIBP2, RPS27A, TPM1,
ALK, ADORA1, HEATR6, OXNAD1, MAVS, ELAPOR1, BAG5, CD1D, SLC17A7, CALD1, SMAD2, GRK3, LRPAP1, ACBD7, TMEM109, GSKIP, PLA2G4F, MMP14, IP6K1, ERI2, CCDC149, RIC8B, RPL30, COX5B, NCAPD3,
RALGAPB, ENDOD1, SWI5, FTCDNL1, SLC38A3, CCDC30, SEL1L3, TSHZ3, ECI1, APLP1, THNSL1, BLTP1, MORF4L1, PEX26, CISH, SEMA3D, C16orf89, RAB10, KCP, APLP2, PSEN2, CDK16, B3GNT5, HIPK2, TYMP,
BRWD1, PLK4, SHC4, RBPJL, IRX6, BRAF, ANKRD34A, PHOX2B, TIPE1, ATP6V0C, CRCP, THBS2, RAB7A, LOC112694756, THRA, ATXN7L3, CEP120, SMG8, PDE8B, ASIC1, SOAT1, MGAT2, HDAC9, FES, TBC1D24,
JOSD1, KIAA0513, ADISSP, DGLUCY, BFSP2, ACACA, NDUFB9, FANCC, SMC5, RILPL1, MTA1, ABRAXAS1, YAP1, EHMT2, EP300, ZRANB3, TMPRSS9, ALDH9A1, MTERF1, ZNF791, CT62, GSTA4, ERC1, SUMO3, USP21,
PRKACA, SEMA3F, GPN2, TRIP12, ZNF766, NHLRC3, ZNF813, PTAFR, EDC3, IQCE, DHX36, EVL, TDRP, PLTP, GOLM1, FAM114A2, CORO7-PAM16, SREBF1, PPAT, MAOA, DDB1, SMUG1, RAB11FIP4, RIIAD1, AP4S1,
FBXO7, PROSER1, PRR16, CEP63, RESF1, SAMD4A, SCLY, NCAPG, TMEM120A, GUCD1, SYAP1, CCZ1, DDX27, RBL1, SPAG1, HMCN1, NYNRIN, ZNF425, MAP3K9, PCNX1, KCTD16, WIPF2, GIPC3, RLIG1, BACE1,
ZNF555, DDIT3, LHX4, SERP2, PRR13, ODAD3, LOXL2, MINDY1, CFAP46, ARIH1, FCHSD1, ZNF781, BKGD, GFPT2, NDNF, RNF41, GPSM2, ABCG2, TRUB2, ZBTB32, SPTAN1, ENKD1, ARPIN, FBXO45, COL5A3,
MARVELD3, FIGN, SMPD4, SLC38A7, HAUS2, NAGLU, CAT, CSKMT, FCRLB, SNORC, SEC16A, BOLA2, ATP2A3, HMGCLL1, EEF2K, LCN12, NEO1, CCDC125, ELP1, ODR4, U2AF1L4, HDDC3, GPC2, PCDH1, SLC19A3,
DPF1, EPB41L2, AMPD3, MRPL12, UMPS, ARSK, TMEM94, FAM53B, MRPS7, SPRYD4, CYP2F1, NBEA, CHAD, SLC38A12, IGDCC4, IDH3G, C5orf63, RALY, CRELD1, DHRS7B, PPM1K, PWP2, RIPPLY3, EIF3I, TMEM144,
CBARP, LINC02898, TIPARP, COL9A2, NIBAN1, SPATC1, TMEM185B, PYCR3, TBC1D13, LIN7C, NMRAL1, PGM3, HAPSTR1, HGSNAT, NOM1, MISO1, KRR1, LHB, POGZ, EPAS1, SDC1, TMED3, KCTD13, YBEY, ALG3,
RRP15, PLEKHG4B, FARSB, EMG1, GPATCH11, TBX2, SH2D3C, XPNPEP3, RASSF1, SLC23A2, PCSK7, GPR158, TMEM278, RPS6, HAX1, HRAS, ARFGAP3, MATN3, RFLNA, COPS6, WASHC5, RSL24D1, RPTOR, PLXNB1, TATDN1,
COQ4, PLXNA3, ARB2A, UBA7, SF3B3, BLMH, ASCL5, HNRNPR, WDR93, SPACA9, RHBDD3, GGN, YJU2B, KCNH1, ORAI3, SHC2, HCN1, RPH3A, WHAMM, ZNF587B, ABHD5, PCK2, QTMAN, E2F5, GPR12,
CEP164, DONSON, CNNM4, ZNF497, RBP7, MORN3, EGFL6, HCFC1, AKR1E2, SERGEF, NRSN2, B2M, PIWIL2, TBXT, CACNA2D4, ADSS1, ANAPC16, MTUS2, ADAMTSL2, SYT15, NBPF3, GTF2A2, MAN2B2, MRPS34, IL10RA,
RUNDC3B, EIF3M, ABCD3, NFYA, TAP1, CYP20A1, ZBTB18, GATA4, SNAPC4, EVI5L, EIF2AK2, UBAP2L, VPS39, RANBP3, DCBLD2, TMEM243, LMO7, MCAM, GSC2, SIRT3, ZNF581, ELFN2, TAX1BP3, ZNF358, DPH6,
FOXC2, DUSP15, NCLN, BRMS1L, DEPDC1, TUNAR, PPFIA2, IFT122, RBPMS2, BLOC1S6, OVOL1, MRI1, CPSF4L, MTNR1A, NPAS3, AK5, RHBDL3, TTYH3, FAAP100, ZNF165, OR7G1, ADA, SMC1B, TMEM176A, GPR180,
VMA12, PSMD11, UBE2J1, LCNL1, ZFYVE28, C1D, CTHRC1, EGR3, GGPS1, HAAO, DENND1C, RMND5B, RFX7, TAB1, SCYL1, TMUB2, CARNMT1, TMEM114, KCNH8, CNTN3, TAF5L, ANKRD36B, GRAMD1C, CALHM6, DMTN,
PGAP1, RAB8A, CCNT1, PABPC1L, MIEF1, BCLAF1, FAM110C, FBXO2, CYC1, CORO6, THSD4, PISD, DIABLO, POLR1D, CD55, CEP350, ALOX5, LGR5, ACKR2, RASA2, SMOX, ZDHHC5, LRRC74B, IL12A, RPL10A,
LRRC69, ITPRIPL1, C9orf72, SMDT1, LRATD1, LCA5, AKAP12, KRI1, TMEM82, KCNH2, EIF5, RESP18, RTN4R, DCK, ZNF512B, RADIL, CKM, KBTBD6, OPRM1, GNPDA2, AGMO, IFFO1, LHX1, CBX8, PHGDH,
PERCC1, UNC5D, SLC3A1, PCP4, ZNRD2, FHIP1B, RB1CC1, GLYR1, TRIT1, ZMIZ1, P3H3, CLIP1, KDM2B, GLIS1, LRRC25, PPP1R1A, SETDB2, TMEM131L, RPP40, SH3RF1, RPS3A, NCOA5, PKD1L1, TTLL12, TMEM126B,
TSNAX, TBX10, CCNB2, VSIG10, DPM2, SLC27A4, TWF1, MDH1, ATG16L2, SSBP4, DNAJC25-GNG10, BLNK, MASP2, MEST, FPGT, AJM1, SLC8A3, RTP4, MPDZ, VENTX, PRKAG2, ZNF266, CDH22, DOLPP1, SNRNP25,
STK24, SF3A3, CLU, EBNA1BP2, TFPI2, CDC42EP2, DNASE1L1, KIF21A, PDIA6, CHRNA6, MTMR12, TEKT3, SAMD10, PKDCC, NPDC1, MAP3K12, MSRB3, EFEMP1, MBD3, AKAP3, ARHGEF10L, LRP11, CRIP2, ADGRG5, FANCB,
NMNAT1, MZT2B, MRRF, RHBDL1, NIPBL, PTPRE, CTNNA1, SAMD5, WARS1, ULK1, PSMB1, ENO1, PACS1, ZNF639, PRAP1, SMAD6, CELF4, BMAL1, ZNF629, MT1F, RPUSD2, HOXB5, STK4, KRT80, MYL3,
ATP6V1G2, ATP11B, RAB4B, FSAF1, MROH1, GALNT13, C10orf143, WNT2, UBE2D2, ZBTB47, XKR6, AEN, KLC4, TFAM, TULP4, CFL2, NT5C3B, SACK1C, HADH, CALR3, CAB39L, KANSL3, EFNA4, PSMB4, CILK1,
PLEKHG2, C3orf85, CDR2L, CALHM2, WDR55, RBM14, GPCPD1, SPDYC, DLL4, TULP1, UCK2, PHLDA1, ATP10A, HNRNPA3, JPH1, SAMD4B, CEP104, MTHFS, TNPO1, BNC2, CCDC9, SPATC1L, PTPRT, EFEMP2, MATR3,
LMBR1L, CR1L, FAR2, TMEM43, XPA, GNB4, TNFRSF21, BEAN1, TAGLN, HEXD, HECW1, ATP6V1A, RYBP, HSD17B4, CDKL2, UBE2Z, NFE2L2, COPRS, ZDHHC24, AK1, FKBP10, ZNF649, DBNDD1, SUV39H2, TROAP,
NTN3, CERS4, WDR6, DGCR6L, WSCD2, PWWP2A, PROZ, PCOLCE2, SLC24A1, HJV, ITGAM, DEGS1, CLDN7, WDR62, DLX3, SOS1, ORC5, CCDC7, GABARAPL1, GPAM, GNS, SMIM10L2B, OTULINL, RANBP10, UBE2D3,
VCL, MRPS6, IL21R, CRADD, POLR2L, YWHAG, RHOQ, BTN1A1, SACK1E, RAB38, PYGO2, DCTN1, SYT13, L1CAM, TNNT1, KIAA1958, NELFB, GARS1, ZNF624, THEM4, RAPGEF2, C1QTNF1, ABITRAM, CYRIA, LHFPL6,
FAM110A, ANK3, NKX3-2, CNFN, TEX38, TOP3A, MED10, NLRC3, LBX2, PIGA, PPWD1, H2AC25, ZNF808, NOTCH1, HSBP1, SRA1, MLXIPL, ISCA1, GALNT10, CEP112, ACTG1, STIMATE-MUSTN1, TEAD2, MYO9A, PLAC9,
CCDC178, MFF, COPB1, PPP1R12C, ATP1B3, ZNF627, FAM50B, F11R, CCS, TSTD2, STAT5B, GOLPH3L, TNNT2, ARSI, SAXO6, CYP51A1, CYB5A, ZBED8L, HPDL, MLC1, PPCDC, DCDC2C, C4orf51, ZXDC, PRPF19,
MFSD1, TPD52L2, REPIN1, COL4A4, PNLIPRP2, ASAP2, OR10H1, INPP5J, ZNF865, DDX21, ABHD12, POR, SLC13A5, TRPM6, CENPI, MEF2C, CHURC1-FNTB, SLC68A1, AK4, ZNF560, RARRES1, MRFAP1L1, RGS20, VGLL4, RP2,
PTGFR, STAC2, MTM1, SEPTIN11, ANKLE1, AKR1B1, TMEM230, PSKH1, CCNJ, AIRIM, USHBP1, EMC4, RNF19B, NCR3LG1, PAM, AP3M2, TMEM61, RNF217, BRF1, MIPOL1, EXTL1, TPK1, DZIP1, LYSET, OTOG,
TERF2IP, LUC7L2, DTD2, CLCC1, SLC5A7, DUSP1, DNM2, MNMIP1, REDIC1, MRS2, POLR2G, ZFAT, WNT9A, RXRG, RNF169, SLC35A5, SCG5, MIS12, ABHD18, CRYAB, POU6F1, BTF3L4, LEO1, APMAP, ZBED5,
MDM2, ZNF343, FERMT3, ASB13, CARMIL2, GRB14, ARHGAP26, HR, FAM111B, ZNF280C, RBKS, TMEM190, RSPH9, MAK, NUP50, PDHA2, GPT2, MYO3A, DGKZ, KCNK5, PLEKHH1, GRIK4, YIPF1, ARL5A, STXBP3,
MEGF6, CSTF3, POFUT4, ADGRE2, C18orf32, MT2A, NDUFA12, MTFMT, POTEC, CCDC57, HPS1, ZNF790, MLYCD, ZIM2, STRADB, SNRPN, GGNBP2, PEG3, SLC15A1, KRT7, PPM1A, MRPS11, ARL16, RPS6KA3, CSNK1A1,
PDE6B, LAMTOR3, SLC27A6, SPAAR, RANBP2, STX17, BAK1, FOCAD, GGCX, CDC42EP5, LTBP1, SORBS1, TSPAN3, ACAP3, TOGARAM2, SDC4, EME2, PRIM1, MEIG1, SRSF2, BORCS5, FAM161B, DMAP1, UTP11, TSPAN11,
GAL3ST1, MRPL36, GREB1, FGF22, HAL, SCN11A, RAB2A, C8orf58, COX7A2, OAS3, NWD2, PEX6, ZBTB8B, ERGIC1, RASSF7, C1orf94, KIF14, NPM2, ZNF205, SLC12A9, SLAMF8, CDH4, NPAT, IP6K3, BPGM,
TMPO, IRF6, PHACTR4, CHAT, CABIN1, COQ5, SDHAF4, GABRG3, FAIM2, AZIN1, NTAN1, CDKN2C, CWC27, ZG16B, PEPD, LSS, SNRPD3, GLDN, VPS16, CHST2, TNFRSF11B, HSPG2, ZNF416, MPST, BRSK1,
C1orf122, SMIM22, MIS18A, SSR4, MTURN, NOTCH4, FIG4, RPS6KA2, SNAPC5, MLEC, ZNF738, KCNG2, FHIP1A, SFMBT2, AATF, ATP6V1C2, GCC2, RASL11A, WDR86, VWA3B, AP1B1, PTGES3, ASPSCR1, TINCR, DNAJB2,
ADGRD1, TMEM258, NT5C2, RASL12, IL11RA, ARHGEF2, VPS35, EIF2B1, RAB27B, WDR53, CIDEB, PCLAF, TIMM10B, FXR2, FNDC10, SIGMAR1, AP1G1, SEC14L5, ITIH1, GREB1L, CACNA1E, STXBP4, TECR, TACR1, NMB,
DEPTOR, BRICD5, MYO9B, PIGQ, DYNLL1, HCN4, SAMD3, SUSD4, NAALAD2, POU2F1, GPN3, PRKACB, TMEM117, SLC39A3, P2RY11, DGCR2, SKIL, HIGD1C, ILDR1, ADCK2, FOXR1, TLCD3B, BICDL1, PYGO1, ILF3,
BRPF1, ADAP2, THOC6, PSD4, MIS18BP1, SEC16B, ZNF816, SHOX, EPDR1, LMTK2, RAVER2, AP2M1, CRIP3, ADAMTS20, NALCN, SRCAP, ABHD8, ERGIC3, LZTS2, SPIDR, HSD17B14, WNT7A, FOXJ2, EEF1G, CFAP184,
LYRM9, CENPC, MBTPS1, TMEM8B, ADH5, CERK, FAM181B, PVALEF, MISP, PXDC1, INPP5E, AVP, ZNF397, MCFD2, LPIN1, DLG3, ANXA3, ELL, TNFRSF13B, AJUBA, LRMDA, TPPP, NANOS3, RALGDS, TRIP6,
CLCNKA, TCAF2C, RAB3A, MMRN2, NFX1, PMEPA1, SNRPC, ZNF30, CUTA, EBI3, ANKS6, MNX1, ACAP1, CCT4, MICU3, KY, KDELR2, BRD3OS, CSK, SYCP2, PEDS1-UBE2V1, TMEM269, MYOM3, ATAD5, FANCL,
TMEM9B, NDUFAB1, GSK3B, WWP2, CHTF18, PLEKHH2, NECAB3, TRIM50, CTNND1, MYMK, MAD2L1BP, CAND2, ZNF185, WRN, RAPGEFL1, ZC2HC1A, LY6G5C, ANXA8L1, CCDC106, HSF4, ZNF14, NOC3L, KIAA1210, SLC7A6, MGMT,
TRIP11, CYREN, SPRING, BRD7, BRCC3, CYB5R5, DCAF12, GSK3A, CACNG5, BIRC7, HOOK1, OSBP2, FGR, IFNAR2, LMAN2, IFT70B, TPMT, OTOP1, SLC25A40, TXNDC15, MRPS33, C8G, WT1, BEND3, PRRC1,
TF, CLBA1, CHST7, FAM228A, NFATC4, NUCB1, ELOVL7, CCDC90B, ZNF557, NKTR, PINK1, OXGR1, SPOCK3, CCDC144NL, ENTREP3, NFATC3, PIEZO1, ZSCAN5A, SBSN, LHX2, SNX10, ARHGEF39, TGFB2, RPS19, HNRNPM,
SMC3, RPL7L1, ZNF724, NPTX1, ATP6V0D1, TTC39B, C8orf44, ZFTA, DPYSL4, SPEM1, GID8, TRIM71, PPP4R3A, PRR22, OSTM1, FGF14, BTG4, ASS1, IFT140, MMP16, IL17C, SLC25A22, TICAM1, SLAIN1, CMTM8,
FKBP15, TRIM8, RAP2C, GALR2, GDF15, LRRC32, CFAP91, NCAM1, ZGPAT, CD2BP2, HOXA1, NHLRC1, CCSER2, DNMT3L, PIGG, NDUFS1, FUNDC2, AQP5, CPN2, TAF6L, GDPD1, MED18, H2BC15, PLSCR4, RPN2,
NSD2, PNMA8C, THOC1, TK2, MICOS10, FAM171B, DRC5, LAIR1, MMP17, GORASP1, HSPA13, BCL11A, PPARG, GTPBP6, CALCOCO1, ZNF829, ZNF438, SLC48A1, NIF3L1, RNASEH1, TTYH2, RWDD1, TCTN3, RAB1B, CCT2,
NR2E1, BMPR1B, MYH7B, LIPG, CPXM1, MAP3K13, NMT1, PSMB8, DYNC1I2, EXO5, DPCD, POU2F2, GH1, RARG, TNIP1, ISG15, FANCD2, RRAS2, TCHP, DMC1, ZNF765, CTPS1, ZNF264, RXYLT1, PCDHGC3,
PDE5A, NXT1, JMJD8, RUMY1, ZFP69, TBXAS1, NRXN2, TRMT61A, MRPS14, DBX2, UBE3B, USP42, C8orf76, EPHB2, LGALSL, ANAPC7, NSG2, WNT2B, XRN1, SLC12A5, TCERG1L, DLGAP5, IREB2, MAP1S, HSD17B6,
SLC25A3, DUSP22, MCM2, MDFI, IGF2, RNF38, HNRNPH3, FRA10AC1, SEPTIN10, ATG4B, PCDHB3, SHCBP1, IL12RB2, CHCHD1, TTC14, ORMDL3, NELFCD, SOCS1, DTNBP1, TMEM201, ZNF181, IKZF2, HSPA12B, NDUFC2, RBCK1,
CDT1, FURIN, HOXD12, COX7C, CINP, FBXO28, RPL24, MAPKAP1, FBXO10, ARFGEF1, TPO, DNAAF1, DVL3, CCDC170, SF3A2, SRSF6, NDUFV3, USP7, PPP2R1A, MYL4, SCGB3A1, RBBP9, GAS2, PEAK1, KRT13,
PDIA2, RBM28, SLC44A1, CCDC122, MAN2C1, ADRA1B, PRPSAP2, TMEM221, MAP3K3, LAMTOR1, CCDC177, STAG2, PODXL2, GLIPR1L1, ZNF503, PEX14, GPR176, DNAI3, ABCA3, ATXN7L2, FAM3C, SMARCC1, LYSMD2, TMBIM4, DAW1,
ELOVL5, ZNF282, NIPSNAP2, IQCH, PACS2, CLHC1, SLC23A1, BTC, MDP1, SMOC1, PLAGL2, USP20, SERBP1, SLC25A35, SNX6, PIP4P1, RFX2, MORN1, FAR1, RASL11B, ZNF805, ATG7, ABCD1, CCDC181, PSMC6,
RECQL, GGT5, MEF2B, XRCC4, TSSC4, AR, MICAL2, TRPM5, CWH43, GGA1, CHAC1, USP25, SPEF2, RRP1B, SLC30A5, CKAP2, CCDC9B, SST, MADD, MYADM, HYKK, GPR137C, SLC40A1, IMMP1L, CHD3,
MARS2, PCGF3, SYN3, SMNDC1, S1PR2, PLCG1, MRPS17, ADAM33, ATG4C, LSM6, SLC26A7, ANKZF1, MROH2A, LVRN, GMPS, IZUMO2, HOXC6, EMC6, NCBP2, ZBTB14, MND1, EXOSC4, SYBU, PDE7B, LRRN2,
TGM6, LIG1, PRDX1, DUSP23, RSPH14, MTMR1, DOCK6, EDEM3, CRACR2B, CGRRF1, NXT2, MAD2L2, STARD13, N4BP2L1, MICALL2, CAMKK2, SUPT3H, GAN, STMND1, ALDH3A1, PTK6, PRDM11, CPE, XPO4, SPG7,
CYP4F22, CSDC2, COX20, TMEM18, EXOC3L4, MAF1, COLEC11, VPS26A, ZNF189, EEF1E1, CCNYL1, MGAT4B, QTGAL, MXD1, PRDM5, UFD1, ROM1, HNRNPD, FZR1, ATP2A2, SPATA7, KCNMB4, NAA60, BRPF3, ARID3C,
GRID2IP, RXRB, NKAIN3, TMPRSS5, ZMAT3, RUSF1, RORC, CBX6, PSD, PTP4A2, PPP1R16B, TAFA2, RPS24, ADGRE3, FAM107B, TPM4, YRDC, WDR38, FBRSL1, PPM1F, ARHGAP39, AGRN, ZNF275, DNAJB11, CERS5,
MYO18B, TKTL1, RAB7B, TEX9, TCF12, ZC3H12C, CACNG7, ZNF837, RABL2A, LEKR1, BOP1, TRIOBP, HDAC1, H2AC7, SFTA2, C19orf47, PSPN, CPAP, DDX31, CCT6B, POLN, GET4, GPBP1, GNAO1, ENDOG,
UNC80, TWNK, ZSWIM8, CPXCR1, FAM162B, GTF2IRD2, PAN2, COMT, PLEKHF2, ANKRD62, RNF34, SH3BGRL2, MKRN3, SYNGR4, ITPRIP, CDC25C, OLIG1, TBX1, KLF13, BLOC1S2, MMEL1, NIP7, ATPAF2, RSAD2, PLXDC1,
KLHL40, SMG7, ZAR1, ATG9A, SH3GL2, ZNF750, EPM2AIP1, RPS21, LAMC1, CHAMP1, EBP, SMIM36, PPP4R4, KCND1, ACER2, HBS1L, MBTPS2, CCNI, DPYSL5, TMEM128, PDCL, KLRG1, FAAH, PFDN5, PALS1,
SCAMP1, AKT2, LRRC49, SCAMP2, CROCC, EFHC2, MED29, STOX2, MAD1L1, CNOT9, ARL8B, SULF2, TXN2, NRP1, ATF7, ACP7, CAPRIN1, ABCA5, SMAD7, MRTFA, DACT2, TRAPPC6B, DPP9, ERICH1, NFAT5,
COX19, CPSF4, CLPX, MKKS, HCN2, PIK3R3, MED13L, SRPRA, CCNB1, ACTN3, CNTNAP1, KCNQ3, MAL, SEMA6A, RGS8, PFN4, C1QTNF6, KIAA0753, GNL3L, RPRM, EPN1, TMED5, COX5A, ALPP, TICAM2,
HINFP, TGFBR1, NDUFC2-KCTD14, ANKRD20A4P, THAP4, TMEM108, NDUFS6, INCA1, ZNF665, STARD9, WDR41, ASAP1, CCNI2, UBE2H, PLA2G12A, COXFA4L3, PUS1, OSCAR, CCNB1IP1, ADGRB3, TMEM131, MIR1915HG, STEEP1, RBM20, FAM111A,
ZFP14, DPH7, IL27, CLTC, MFAP2, SPIN4, EFNA2, ELOVL3, DTD1, EDARADD, CXCL6, VPS36, KLHDC10, ACADS, RHOC, CATSPER4, GLT8D2, TMEM50B, CLTA, HAPLN1, GREP1, RPGR, H2BC14, PPP1R7, KCTD8,
KCNE3, TSLIG2, ING5, SIL1, SPATA2, HSPE1-MOB4, CELF6, NECTIN2, SHFL, RBP1, ZFP36L2, LMNA, SUSD1, TEX29, CRHR2, CRABP2, EIF3L, PDP1, SLC9A7, MOB3C, MON1A, SURF6, GNPNAT1, ZNF611, CHUK,
NKIRAS2, ZBTB12, HAND2, SPATA6, RPL10L, LIN9, NPHP3, DHX34, PHKA2, RPL35, ACTR3B, C13orf46, MANEAL, TCIRG1, IMP3, ZNF177, PHF19, NUP107, TUBA1B, NEK3, TGS1, DAAM2, CYP11A1, CSTPP1, AP1S1,
EFNB3, CALB1, ADGRL3, OTOS, KIF20B, PRKCE, BCL9L, SATB2, MYZAP, SOX17, DNAJB1, RRM2, RND1, ZNF436, RDM1, YTHDF2, PAX8, ZNF347, PODNL1, MGAT5, SERPINB9, PDCD2, TENT5B, PURG, RAB8B,
RBM10, YTHDC2, BORCS7-ASMT, CFAP20DC, TTC21A, C9, SEC63, ADAM9, CRTAP, LSM2, SRFBP1, SNRPB, PCCA, ELL2, RANGRF, PPP1R13B, TMEM74, RANGAP1, ME3, SEPTIN3, ERG28, RPL23A, ANKRD2, EMD, ZYX,
ENOPH1, TP53, UHMK1, KLF14, PPEF1, LIX1, NDC80, TBPL1, NSL1, BET1L, ACTR5, MAP2K5, SESN3, HECA, BAHCC1, MEAF6, CDC20B, RSL1D1, SLC49A4, SLC4A8, RNF122, MAP3K21, HIRIP3, LCN9, UBAP1L,
CNEP1R1, DYNLT1, SLC25A26, BRMS1, NSMF, PDS5A, TRIM65, NCAPD2, TASOR, DTWD2, SPSB4, TMX1, RALGAPA1, B3GNT2, ZC3H18, LRRFIP2, BLCAP, ANKRD30BL, COQ10A, PDLIM1, GSTK1, PHKA1, GOLGA1, UNC5A, SLC25A15,
ZNF530, GGACT, ZYG11B, GPC5, DBX1, SMIM15, ZNF569, CHMP6, WNT7B, APH1B, PLOD3, TRAPPC11, NMUR1, MAGOH, CFAP96, FGF11, CASTOR3P, STAM2, HTR1B, PIH1D2, B4GALT3, CETN1, ELAVL1, CCDC25, NOL6,
ALKBH2, ZNF699, CFAP97D2, WASHC2A, NACC1, CCNY, AADAT, TUBD1, STK35, PSD2, VPS8, PYROXD2, GIMAP7, SETX, TMED2, IL17B, GPR162, ARID1A, SF3B5, TXNDC12, CDPF1, FECH, DLGAP3, OSMR, HM13,
STX16, ZNF273, PPM1N, MUC1, GFER, GOLT1B, NIPA2, ITK, TMEM263, CCNE1, PTPN9, EXOSC3, ZSWIM6, SCAF4, FZD4, NOL12, ZNRF1, ATP8B2, DIRAS2, CELSR2, METTL26, CIMAP2, SNX9, SLK, RAP1GAP2,
ME1, USP43, TSHZ1, RIPOR3, CD44, CREG1, JAM3, PSMD7, CLDN11, PPP3R1, PIGX, DES, UQCRC1, TRAPPC10, AGO4, CBLN1, ATP5PD, FAM217B, BEND5, GZF1, ERCC3, DAPP1, SMOC2, TRPM3, TEX12,
CXCL2, CLUL1, DAND5, HILPDA, SKI, ARHGEF37, ANKRD7, STX3, KRT10-AS1, FANCM, ANKRD17, MAPK8IP3, B9D2, DARS2, CELSR3, LIN37, FUOM, SYF2, GPRIN2, BNIP3, RHOBTB1, MEGF11, C12orf42, ORAI1, ST3GAL2,
MGLL, CTIF, C2CD5, CYP2E1, NUDC, FOXS1, CSHL1, APOO, RPL41, FZD5, H1-4, KCTD17, CCDC42, AFF3, RALGPS1, TCP11L1, PPFIA3, ZFPM1, CFAP119, KCNQ1, C3orf38, DENND10, PPP1R14C, RAB6D, PRDM8,
CCNP, DDIT4, ZNF517, TTC23L, OSBP, KCNK6, SIGLECL1, TUBGCP3, FAM24B, H2BC21, RABEP1, CPT1B, SLC6A4, CETN2, MBOAT2, HES7, ASB18, HECTD1, HBM, VWCE, STARD10, PSMG1, RWDD3, EIF2S3, SULT1A1,
CDX1, ZFAND1, ANKLE2, ARSD, CDS1, CD27, CNOT12, LZTFL1, SERTAD3, CHST13, SLC25A43, ZBTB46, CCDC88B, ZNF337, TUT7, GABRB1, ZNF608, PAPLN, RRS1, DNMT1, RBM33, IL17REL, ACP4, FHL3, PPP1R13L

Transcription factor: HEXIM1 (HEXIM P-TEFb complex subunit 1)
